purpura fulminans
Rattus norvegicus, Rat Genome Database disease ontology annotations

A purpura characterized by blood spots, bruising and discoloration of the skin resulting from coagulation in small blood vessels within the skin and rapidly leading to skin necrosis and disseminated intravascular coagulation. It is often fatal.

Identifier: DOID:0060538
Synonyms: purpura gangrenosa
Parent terms: is a purpura
Evidence codes: ISO sequence orthology

Genes annotated directly (1):
- Proc (protein C, inactivator of coagulation factors Va and VIIIa): ISO from CTD PMID:18376272
